# severe combined immunodeficiency 124

Organism: Mus musculus
Source: Alliance of Genome Resources disease annotations
Evidence codes: IEA electronic annotation

A severe combined immunodeficiency that is characterized by the onset of recurrent infections in infancy or early childhood and that has material basis in homozygous or compound heterozygous mutation in the NHEJ1 gene on chromosome 2q35.

Associated genes (1):
- Nhej1 (non-homologous end joining factor 1): implicated via orthology, IEA based on NHEJ1 (Hsa)

Identifier: DOID:0061090
Synonyms: CERNUNNOS-XLF DEFICIENCY; IMD124; Immunodeficiency 124; NHEJ1 Syndrome; SCID, Autosomal Recessive, T Cell-Negative, B Cell-Negative, NK Cell-Positive, with Microcephaly, Growth Retardation, and Sensitivity to Ionizing Radiation; Severe Combined Immunodeficiency with Microcephaly, Growth Retardation, and Sensitivity to Ionizing Radiation
Parent terms: is a autosomal recessive disease; is a microcephaly; is a severe combined immunodeficiency; is a Growth Disorders
